PD229875
Homo sapiens, Probes & Drugs

Targets (7):
- KDM4E (lysine demethylase 4E): biochemical pActivity 4.55
- MEN1 (menin 1): biochemical pActivity 4.55
- ALDH1A1 (aldehyde dehydrogenase 1 family member A1): biochemical pActivity 4.55
- CAWG_05553: cellular pActivity 5.96
- NPSR1 (neuropeptide S receptor 1): biochemical pActivity 4.6
- KMT2A (lysine methyltransferase 2A): biochemical pActivity 4.55
- HPGD (15-hydroxyprostaglandin dehydrogenase): biochemical pActivity 4.55
